GO term: positive regulation of cell proliferation involved in kidney development
Species: Gallus gallus
Database: Gene Ontology annotations
Description: Any process that activates or increases the frequency, rate or extent of cell proliferation involved in kidney development.
Identifier: GO:1901724
Synonyms: up regulation of cell proliferation involved in kidney development; up-regulation of cell proliferation involved in kidney development; upregulation of cell proliferation involved in kidney development
Parent terms: is a positive regulation of cell population proliferation
Regulates: positively regulates cell proliferation involved in kidney development
Child terms with annotated genes: positive regulation of glomerular mesangial cell proliferation (1)
Aspect: biological process
Evidence codes: IEA electronic annotation

Genes annotated directly (1):
- LIN28A (lin-28 homolog A): involved in, IEA

Further genes annotated to more specific terms (1):
- IL6R (interleukin 6 receptor)
